pseudotrachea
Drosophila melanogaster, FlyBase phenotype annotations (phenotypic class, or the anatomical structure affected)

Open channel that extends from the dorsal medial region of the labellum, pointing slightly around the outside of each half of the labellum. The pseudotrachea is kept open by narrow, somewhat variably shaped, transverse, sclerotized bands, the ends of which are free from the derm. There are 6 of these per palpus, conducting food to the tip of the labrum.

Identifier: FBbt:00004164
Synonyms: pseudotracheal ridge; pseudotracheal row
Parent terms: is a anatomical space; part of labellum

Genes whose perturbation gives this phenotype (8):
- Dipr (Distal into proximal): Dipr<1> PMID:6801435
- hth (homothorax): hth<5E04> (somatic clone) PMID:16773339
- dpp (decapentaplegic): dpp<d19> PMID:6804094
- wg (wingless): wg<Act5C.PS> (somatic clone, increased number) PMID:15680366
- hh (hedgehog): hh<AC> (somatic clone) PMID:15680366
- Scr (Sex combs reduced): Scr<3> PMID:17249041; Scr<unspecified> (somatic clone) PMID:16773339; Scr<13A> (somatic clone) PMID:19293143
- pb (proboscipedia): pb<4> PMID:17249042
- TfAP-2 (Transcription factor AP-2): TfAP-2<3> PMID:11262226; TfAP-2<4> PMID:11262226; TfAP-2<5> PMID:11262226; 6 more
